GO term: positive regulation of cell-cell adhesion mediated by integrin
Species: Homo sapiens
Database: Gene Ontology annotations
Description: Any process that activates or increases the frequency, rate, or extent of cell-cell adhesion mediated by integrin.
Identifier: GO:0033634
Synonyms: positive regulation of cell-cell adhesion mediated by integrin complex
Parent terms: is a positive regulation of cell-cell adhesion; is a positive regulation of cell adhesion mediated by integrin; is a regulation of cell-cell adhesion mediated by integrin
Regulates: positively regulates cell-cell adhesion mediated by integrin
Aspect: biological process
Evidence codes: IBA biological aspect of ancestor; IDA direct assay; IEA electronic annotation; IGI genetic interaction; IMP mutant phenotype; ISS sequence or structural similarity

Genes annotated directly (7):
- CXCL13 (C-X-C motif chemokine ligand 13): involved in, ISS
- PTK2 (protein tyrosine kinase 2): involved in, IDA PMID:10655584
- SKAP1 (src kinase associated phosphoprotein 1): involved in, IGI with UniProtKB:P11835, UniProtKB:P24063 PMID:12652296; IGI with UniProtKB:P22646, UniProtKB:P24063 (occurs in T cell) PMID:12652296; IBA
- PIEZO1 (piezo type mechanosensitive ion channel component 1 (Er blood group)): involved in, IMP PMID:20016066
- CCL5 (C-C motif chemokine ligand 5): involved in, IDA PMID:8558019
- PODXL (podocalyxin like): involved in, IDA PMID:18456258; IBA
- CD3E (CD3 epsilon subunit of T-cell receptor complex): involved in, IEA; ISS (occurs in T cell) PMID:12652296
